# von willebrand's disease

Organism: Homo sapiens
Source: Harmonizome dataset DISEASES Text-mining Gene-Disease Association Evidence Scores
Set type: disease
Association: gene-disease associations from automated text-mining of biomedical literature
Measurement: association by text-mining

A coagulation protein disease that is a hereditary abnormality which slows the blood clotting process. It arises from a qualitative or quantitative deficiency of von Willebrand factor (vWF), a multimeric protein that is required for platelet adhesion. (Human Disease Ontology, DOID_12531)

Genes (59):
- VWF (von Willebrand factor)
- F8 (coagulation factor VIII)
- F3 (coagulation factor III, tissue factor)
- SSB (small RNA binding exonuclease protection factor La)
- F9 (coagulation factor IX)
- ADAMTS13 (ADAM metallopeptidase with thrombospondin type 1 motif 13)
- F7 (coagulation factor VII)
- F2 (coagulation factor II, thrombin)
- GP1BA (glycoprotein Ib platelet subunit alpha)
- ABO (ABO, alpha 1-3-N-acetylgalactosaminyltransferase and alpha 1-3-galactosyltransferase)
- ITGA2B (integrin subunit alpha 2b)
- F5 (coagulation factor V)
- NONO (non-POU domain containing octamer binding)
- F12 (coagulation factor XII)
- GP9 (glycoprotein IX platelet)
- F11 (coagulation factor XI)
- ITSN2 (intersectin 2)
- SELP (selectin P)
- AVP (arginine vasopressin)
- FN1 (fibronectin 1)
- MAMDC4 (MAM domain containing 4)
- FURIN (furin, paired basic amino acid cleaving enzyme)
- IRF6 (interferon regulatory factor 6)
- IL11 (interleukin 11)
- PF4 (platelet factor 4)
- INTS9 (integrator complex subunit 9)
- DLL1 (delta like canonical Notch ligand 1)
- PLG (plasminogen)
- PLAT (plasminogen activator, tissue type)
- SERPINC1 (serpin family C member 1)
- GNGT2 (G protein subunit gamma transducin 2)
- ITGA2 (integrin subunit alpha 2)
- PEAR1 (platelet endothelial aggregation receptor 1)
- GP6 (glycoprotein VI platelet)
- GAB2 (GRB2 associated binding protein 2)
- NBPF8 (NBPF member 8)
- STXBP5 (syntaxin binding protein 5)
- ANO2 (anoctamin 2)
- ANO6 (anoctamin 6)
- ATP2B4 (ATPase plasma membrane Ca2+ transporting 4)
- B4GALNT2 (beta-1,4-N-acetyl-galactosaminyltransferase 2 (SID blood group))
- CD63 (CD63 molecule)
- JAK2 (Janus kinase 2)
- MMRN1 (multimerin 1)
- ITGB3 (integrin subunit beta 3)
- FGB (fibrinogen beta chain)
- P2RY12 (purinergic receptor P2Y12)
- THBD (thrombomodulin)
- HOXB9 (homeobox B9)
- ALB (albumin)
- ATP2A3 (ATPase sarcoplasmic/endoplasmic reticulum Ca2+ transporting 3)
- STAC (SH3 and cysteine rich domain)
- AADACL3 (arylacetamide deacetylase like 3)
- PLGLB1 (plasminogen like B1)
- HOXB1 (homeobox B1)
- CLEC4M (C-type lectin domain family 4 member M)
- PROS1 (protein S)
- VPS33B (VPS33B late endosome and lysosome associated)
- TBXA2R (thromboxane A2 receptor)
